microRNA set: CUUAUCA
Species: Mus musculus
Database: miEAA, miRBase Seed family mature

microRNAs (1):
mmu-miR-184-5p
